Organism: Aspergillus nidulans FGSC A4
Source: Gene Ontology annotations
Aspect: molecular function
Evidence codes: IBA biological aspect of ancestor

Genes annotated directly (1):
- ANIA_05000 (hypothetical protein): enables, IBA

Further genes annotated to more specific terms (1):
mfp

GO term: 3-hydroxyacyl-CoA dehydratase activity
Catalysis of the reaction: a 3-hydroxy-fatty acyl-CoA = a (2E)-enoyl-CoA + H2O.
Identifier: GO:0018812
Parent terms: is a enoyl-CoA hydratase activity
Child terms with annotated genes: (2E)-enoyl-CoA hydratase activity (2)
